# iron import into cell

Organism: Bos taurus
Source: Gene Ontology annotations
Aspect: biological process
Evidence codes: ISS sequence or structural similarity

The directed movement of iron ions from outside of a cell into the cytoplasmic compartment. This may occur via transport across the plasma membrane or via endocytosis.

Genes annotated directly (1):
- SLC39A14 (solute carrier family 39 member 14): involved in, ISS

Further genes annotated to more specific terms (2):
- SLC39A8 (solute carrier family 39 member 8)
- TFR2 (transferrin receptor 2)

Identifier: GO:0033212
Parent terms: is a iron ion transport; is a intracellular iron ion homeostasis; is a establishment of localization in cell
Child terms with annotated genes: iron ion import across plasma membrane (1); endocytic iron import into cell (1)
